Organism: Homo sapiens
Source: Enrichr library Rummagene signatures
Set type: gene sets mined from supplementary tables of open-access papers
Resource: https://rummagene.com/

Labelled down (13):
DHX33, DNAJB6, KANK4, KHDC4, PLS1, PRDX6, RAD51AP1, RUMY1, RUMY2, RUMY3, RUMY4, SMARCD2, THOP1

Set: PMC3145766-pone.0022856.s007.xlsx-Down-reg-overrep-bp-BINGO-Unnamed 15
Study: PMC3145766
